Organism: Drosophila melanogaster
Source: Gene Ontology annotations
Aspect: biological process
Evidence codes: IBA biological aspect of ancestor; IEA electronic annotation; IMP mutant phenotype

Genes annotated directly (5):
- ATP7 (ATP7): involved in, IMP PMID:15239669; IBA
- Ctr1A (Copper transporter 1A): involved in, IMP PMID:17573340; IMP PMID:21188142
- Ctr1B (Copper transporter 1B): involved in, IMP PMID:21188142
- Scox (Synthesis of cytochrome c oxidase): involved in, IEA
- Syx5 (Syntaxin 5): involved in, IMP PMID:21188142

GO term: intracellular copper ion homeostasis
A homeostatic process involved in the maintenance of a steady state level of copper ions within a cell.
Identifier: GO:0006878
Synonyms: cellular copper ion homeostasis
Parent terms: is a intracellular monoatomic cation homeostasis; is a copper ion homeostasis
